RP11-79N23.1
Homo sapiens, miEAA, NPInter mature

microRNAs (6):
- hsa-miR-205-5p
- hsa-miR-370-3p
- hsa-miR-300
- hsa-miR-335-3p
- hsa-miR-223-3p
- hsa-miR-668-3p
